Organism: Homo sapiens
Source: Enrichr library Virus-Host PPI P-HIPSTer 2020
Set type: human proteins that interact, or are predicted to interact, with a virus or viral protein
Resource: http://phipster.org/

Genes (16):
- FN1 (fibronectin 1)
- STAT3 (signal transducer and activator of transcription 3)
- ATM (ATM serine/threonine kinase)
- TARS1 (threonyl-tRNA synthetase 1)
- YWHAH (tyrosine 3-monooxygenase/tryptophan 5-monooxygenase activation protein eta)
- SRC (SRC proto-oncogene, non-receptor tyrosine kinase)
- YWHAE (tyrosine 3-monooxygenase/tryptophan 5-monooxygenase activation protein epsilon)
- SFN (stratifin)
- TSG101 (tumor susceptibility 101)
- YWHAQ (tyrosine 3-monooxygenase/tryptophan 5-monooxygenase activation protein theta)
- YWHAB (tyrosine 3-monooxygenase/tryptophan 5-monooxygenase activation protein beta)
- GRB2 (growth factor receptor bound protein 2)
- STAT1 (signal transducer and activator of transcription 1)
- DDB1 (damage specific DNA binding protein 1)
- YWHAZ (tyrosine 3-monooxygenase/tryptophan 5-monooxygenase activation protein zeta)
- YWHAG (tyrosine 3-monooxygenase/tryptophan 5-monooxygenase activation protein gamma)

Set: Mumps virus genotype G V protein (gene: V)
